Organism: Mus musculus
Source: Alliance of Genome Resources disease annotations
Evidence codes: IEA electronic annotation

Associated genes (3):
- Dnah7c (dynein, axonemal, heavy chain 7C): implicated via orthology, IEA based on DNAH7 (Hsa)
- Dnah7a (dynein, axonemal, heavy chain 7A): implicated via orthology, IEA based on DNAH7 (Hsa)
- Dnah7b (dynein, axonemal, heavy chain 7B): implicated via orthology, IEA based on DNAH7 (Hsa)

Disease: primary ciliary dyskinesia 50
A primary ciliary dyskinesia characterized by chronic sinusitis, bronchitis, and male infertility with markedly reduced progressive motility and multiple morphologic abnormalities of the flagella resulting from defects or loss of the inner dynein arms of the sperm flagella that has material basis in homozygous or compound heterozygous mutation in the DNAH7 gene on chromosome 2q32.
Identifier: DOID:0070763
Synonyms: CILD50; DNAH7-related condition
Parent terms: is a autosomal recessive disease; is a primary ciliary dyskinesia
